Organism: Macaca mulatta
Source: Gene Ontology annotations
Aspect: biological process
Evidence codes: IEA electronic annotation

Genes annotated directly (2):
- SH3GL2 (SH3 domain containing GRB2 like 2, endophilin A1): involved in, IEA
- VEGFA (vascular endothelial growth factor A): involved in, IEA

GO term: negative regulation of blood-brain barrier permeability
Any process that decreases blood-brain barrier permeability, the quality of the blood-brain barrier that allows for a controlled passage of substances (e.g. macromolecules, small molecules, ions) into and out of the brain.
Identifier: GO:1905604
Synonyms: down-regulation of BBB permeability; down-regulation of blood-brain barrier permeability; down-regulation of blood/brain barrier permeability; downregulation of BBB permeability; downregulation of blood-brain barrier permeability; downregulation of blood/brain barrier permeability
Parent terms: is a negative regulation of vascular permeability; is a regulation of blood-brain barrier permeability
